Organism: Homo sapiens
Source: Harmonizome dataset DISEASES Text-mining Gene-Disease Association Evidence Scores
Set type: disease
Association: gene-disease associations from automated text-mining of biomedical literature
Measurement: association by text-mining

Genes (36):
TMPRSS6, HAMP, SLC11A2, TF, HJV, STEAP3, TFRC, HBB, FECH, CP, ALAS2, BMP1, SCN2A, HBG2, FTH1, FTL, HBA1, HBA2, HBE1, SLITRK1, ALAD, PEPD, C1R, C1S, GDF15,
CD58, SH2D1A, HBD, EPOR, CRP, LTA, ATP4A, ALPG, ALPP, ALPL, ITGA4

Gene set: hypochromic microcytic anemia
A microcytic anemia characterized by paler than normal blood cells. (Human Disease Ontology, DOID_0050642)
